Organism: Homo sapiens
Source: ChEA3 tissue library, heart
Content: genes co-expressed with the factor in samples of this tissue

Co-expressed genes (300):
HOXC5, HOXA5, AC009336.19, CLEC18B, HOXC8, HOXC9, HOXA2, HOXD4, HOXD9, SCRG1, KCNK2, CLEC18A, SERPINB7, CHRNA1, XKR3, POSTN, C1QTNF3, CHRNG, MYMK, RP11-255I10.1, LCE3A, MKX, IL26, SULF1, ARHGAP20,
HOXD10, KCNJ16, COL12A1, HOXB9, IL20RB, HOXD8, EN1, SLC12A1, FOXE1, PAX2, PTPRO, PKHD1, ATF5, COL11A1, CCDC198, ELF5, FBXL21P, ACAN, CDH7, SLC13A1, PAPPA2, FAT2, CLDN8, SLC5A8, LRRIQ1,
PCDH15, CLDN16, ATP6V0A4, DACH2, HOXD3, KCNJ15, Z69890.1, RXFP2, CFAP43, TFCP2L1, TGM5, BMP3, CASR, FUT9, NOTCH2, KCNJ1, NKAIN3, SIM1, SLC34A1, MOCOS, RPL35AP31, PLEKHG4, AXDND1, GPC5, FMN1,
TSBP1, HGD, SKAP2, SH2D4A, TGFBI, KCNJ9, SLC17A1, COMP, LHFPL3, AKR1B10, PTGFR, RP11-495P10.9, SPAG17, RP11-310H4.6, SRY, GLB1L, MDGA1, FSTL1, MEST, MMP3, DCHS2, MYOD1, ARMC3, SEMA3D, RP11-443P15.2,
ABI3BP, PRSS12, RP11-577N1.2, ZG16B, OLFM3, ISLR, LPAR1, LRRC4C, FAT1, CTAGE4, HAO2, OSBPL3, RPL21P109, KRT34, LOX, TMEM72, PAX8, EMX2, POU3F3, PIWIL2, HNF4G, MFAP5, TXNP6, SEPTIN11, PIK3C2G,
KCNMA1, RP13-644M16.5, BTNL2, DPP6, HOXC11, MNS1, CCN4, DNAH7, ABHD4, ARHGEF34P, CUBN, CRLF1, BMPR1B, ROBO2, CDH16, RP11-834C11.12, MST1L, NOXRED1, ATRNL1, SCUBE3, TRGV7, GPX8, NGEF, TSGA10, PDGFC,
ITGBL1, KCND2, ASPHD2, ZSWIM2, CHRNA7, MYBPH, ATP10A, CD248, CTSK, SNX25, HTRA1, TMEM169, PHEX, AC226119.4, GLT8D1, VAV3, GFRA1, HOXD11, KIAA1210, ZNF311, PTPRQ, SPARC, TMEM200A, CNOT6LP1, LIMA1,
HEPHL1, RP4-800G7.2, NQO1, ADAMTSL1, DZIP1, POU3F4, TIMP2, GALNT12, ULBP1, THEMIS, REN, MEDAG, RP11-438L7.3, DNAH5, SLC38A4, SCN9A, MYOG, ADAMTS16, SHANK2, RP11-261B23.2, SSTR1, NLRP10, WT1, AC005588.2, RTKN2,
RP11-420L9.2, KIRREL3, SSC5D, SCN8A, PDZRN4, CNGA3, SLC12A8, ANKRD31, GRAMD2B, XPOT, RP11-115L11.1, SLC39A6, FAP, VEGFC, BHMT, COL16A1, AP000322.53, CH507-396I9.3, UGT8, PARD3B, KRT14, MARCKS, OLR1, LRRC19, DMGDH,
NABP1, ADGRA1, MMP17, SERPINE2, ARHGEF35, DNAH12, SDHDP6, KCTD1, DOCK7, PSORS1C2, ALDH1L2, NLGN4Y, INHBA, NDST3, LRRC8D, TBC1D2, HOXA10, SH3YL1, SERAC1, AZI2, SPTLC2, PI16, USP17L2, THY1, HOXB6,
CBLN3, FAT3, NMI, IFT52, DOCK11, PKD2, POLH, TMEM59L, CDH4, CFAP210, EHBP1, DAB2, NNMT, SDC2, ANKDD1B, OCA2, IARS1, ELAVL4, NR2F2, LOXL4, CHD3, CCZ1, TMEM17, FKBP9, ZNF300,
SACK1A, ATL1, GARS1, TCTN3, HTR2B, ADGRG2, PCDH18, COBLL1, TRPA1, RNASEH2CP1, SNAI2, SUMF1, ATP6AP2, DNAH6, XG, UNC93B3, RPS6KA6, SCIN, ALCAM, ATP2B1, RP11-432B6.3, GRM7, LACC1, SEC24D, OR10A6

Transcription factor: HOXC4 (homeobox C4)
